# Griscelli syndrome type 3

Organism: Xenopus laevis
Source: Alliance of Genome Resources disease annotations
Evidence codes: IEA electronic annotation

A Griscelli syndrome characterized by isolated silvery gray sheen of the hair and hypopigmentation of the skin that has material basis in mutation in the MLPH or MYO5A genes.

Associated genes (2):
- mlph.L (melanophilin L homeolog): implicated via orthology, IEA based on MLPH (Hsa)
- mlph.S (melanophilin S homeolog): implicated via orthology, IEA based on MLPH (Hsa)

Identifier: DOID:0060834
Synonyms: Griscelli-Prunieras syndrome type 3; Griscelli-Pruniéras syndrome type 3; GS3; Hypomelanosis with no immunologic or neurologic manifestations; MLPH-RELATED CONDITION
Parent terms: is a Griscelli syndrome
